# NPAS1 (neuronal PAS domain protein 1)

Organism: Homo sapiens
Source: ChEA3 tissue library, ovary
Content: genes co-expressed with the factor in samples of this tissue

Co-expressed genes (300):
SLC6A2, KCNIP3, CLDN20, AC105342.1, BGLAP, FAM170B, RARRES2P7, RP11-293D9.2, SPATA12, PPP5D1P, RP5-1120P11.4, DSG1, TEKTL1, FAM86MP, RP11-413E6.2, CNN2P10, GOLGA2P10, DPH7, TRMT112P4, RP11-629O4.1, PAQR3, CH17-140K24.8, EMX1, TRPV3, CSMD2,
GAS2L1P2, RP11-382N13.6, LA16C-60G3.7, GDF10, ZNHIT1P1, OR4A17P, RPL12P42, MAD2L1, GLRA4, C14orf132, NHLRC1, KRTAP13-1, RP11-540D14.8, RP3-425P12.4, LL22NC03-30E12.11, FKBP4P8, FAM47A, E2F3P2, ANK2, PHYKPL, TP73, RP11-536C10.11, AF228730.13, CNKSR1, HNRNPA1P49,
KLHL8, MED15P6, PBX2P1, POLE, AC007040.11, IGF2BP1, SLC39A4, AC011530.4, KCNK4, ARHGAP40, DLK1, RP11-760D2.13, RPL23AP25, NANOGP9, MTCO2P11, RP4-785G19.2, ZNF177, LRRC3B, PLA2G2F, RAD17P2, VN1R76P, OR4A41P, OR7E159P, RP11-395A23.1, ZNF592,
CEACAMP9, RP11-629B11.4, ZFRP1, CTD-2014N11.2, OR7E89P, ZSWIM5P1, RP11-91J3.1, KRT18P51, EFCAB14P1, RP11-365D9.1, OR5B3, GCSHP2, MKNK2P1, TRAV1-1, ZPBP2, SPATA31D2P, RP11-665E10.5, SRPK2P1, OR4E2, RP11-864G5.1, RP11-688H10.1, RPL36AP43, CTD-2158P22.1, RP11-30P21.2, DPRXP3,
LINC00266-2P, TMEM196, MFSD1P1, RP11-1082I11.2, XPO6P1, SKP1P3, PPM1F, NBL1, RIMS3, CTD-2381F24.1, MTND5P35, RPL7AP26, AC005517.3, CLDN18, AC004987.9, KLHL10, RP11-64C12.3, ZDHHC12, B4GALNT1, OR7E116P, THAP12P6, OR6V1, PIGUP1, DNAJC8P1, SLC6A12,
DNAJA3, UBE2V1P6, SEPTIN14P19, RSPO1, SPANXN1, SLAMF8, TMEM207, RP11-18M17.1, TMX2-CTNND1, RPL10AP1, FTH1P22, DPH3P1, ERVW-2, U82695.5, FKBP4P2, ANKK1, CDC27P1, TRIM60P18, GABRD, AC009963.5, TRIM17, OR14J1, ASCL3, RP11-23F23.3, ARL4AP1,
GEMIN4, IL17RE, WFDC11, AC004381.8, ANKDD1B, ZCWPW1, H2AZP4, RNASE12, RP11-486B10.4, FABP2, RP1-164L12.1, PMS2P4, MTND1P28, BCAS2P2, CHSY3, MTSS2, SLC1A5, CTA-298G8.2, ZNF75BP, ACSBG1, ZBTB40, GAPDHP71, TBKBP1, HCG4B, IGHV3OR16-13,
GLI1, GNL1, FABP5P3, PLAGL1, MYT1, KRT8P31, METTL14, RASL10A, DGCR6, RP11-474N8.9, HOXC8, OR10Q2P, PHKA2, RPL29P30, OR4K7P, TFAP2E, RP13-401N8.3, RP11-369K16.1, RP11-294O2.1, NCOA6, CSTF1, P2RY10, CDK10, SCLY, RP11-69L16.6,
SHISAL1, RP11-428G5.7, C17orf100, ATP6V0A4, AE000660.4, ADAM11, ARHGEF16, GGTLC4P, PRR5L, OSTCP8, MATCAP1, TRAV8-3, SLC17A7, DDX43P1, CTNS, RUMY1, CCDC12, RTEL1, TMEM255A, EPB41L1, NUCLEOLINP1, ZNF831, PDLIM7, SALL4P5, CLEC3A,
BMPER, CD33, BTBD10P1, RP11-228M15.1, CMIP, RP11-373A6.1, METTL21AP1, RPS7P1, RP11-503N18.5, OR4A19P, MTND5P6, ZNF10, CIDEC, EIF2B1, ASTL, PHB1P18, TRPV4, KLC2, AC090602.2, PLD4, RP11-309P22.1, TMEM130, AGPAT2, YBX2, SETP8,
NLGN3, FXYD7, FAR1P1, RP11-1217F2.1, RP4-580O19.2, CCSER1, BCRP4, RP11-212F11.1, CICP12, TSPAN17, FBXL6, OR3A5P, PTH1R, VEGFA, EGFEM1P, NAB2, ARG2, WASH5P, TSSK1A, FHL3, ZNF696, TBC1D4, TRPM5, RBP7, RP11-63E16.1,
OR7A15P, AP000350.10, SH2D4A, KRT37, HNRNPA3P11, MAP2K1, SYNPR, SNAPC5, IL2RA, RP1-292B18.1, CTD-2313D3.1, AQP8, CACNB1, MAEA, RP11-61D1.3, NOTUM, STOX1, CASTOR3P, DACH2, RAPSN, CYTH3, EYA1, NRXN1, MROH1, HBQ1
